Adenomyosis
Homo sapiens, Enrichr library Rare Diseases AutoRIF Gene Lists

Set type: genes associated with a disease
Resource: https://amp.pharm.mssm.edu/geneshot/

Genes (119):
ACTA2 AGA AMH ANXA2 BAD BAX BMP2 BOLL BRCA1 CASP3 CCK CCL2 CCL5 CCR1 CD34 CD4 CD44 CD68 CD99 CDH1 CDK4 CDKN1A CEACAM5 CISH COIL
COMT CRH CRP CTNNB1 CYP17A1 CYP19A1 DNMT3A EGF EGFR EIF3E ERBB2 ESR1 ESR2 FAS FGF2 FOXL2 GAL GALT GAN GSTM1 HGF HIF1A HOXA10 HOXA11 HP
HSD17B2 IFITM1 IFNG IL10 IL6 IVL KARS1 KIT KY LIF MALL MDM2 MED12 MGA MIB1 MKI67 MMP2 MMP9 MOK MSC MSI1 MTOR MUC16 MVD MYC
NGF NGFR NMS NODAL NOS2 NOS3 NRM OSCAR PALM PCNA PDGFRB PGP PIP POLE POR PRL PRLR PTEN PTGS2 REN RHO RHOA ROCK1 SLN SMAD3
SNAI1 SNAI2 SRI STAT3 STIP1 TF TGFB1 TLR4 TNF TNN TP53 TRPV1 TTPA UCHL1 VEGFA VIP VWF WT1 ZEB1
